Organism: Canis lupus familiaris
Source: Gene Ontology annotations
Aspect: molecular function
Evidence codes: IEA electronic annotation

Genes annotated directly (2):
- GABRB2: contributes to, IEA
- GRID1: enables, IEA

Further genes annotated to more specific terms (19):
GABRA6, GABBR1, GABRR2, GABRB3, GABRG1, GABRA4, GABRE, GABRG3, GABRA2, GABRA5, GPR156, GABRP, GABRA1, GABBR2, GABRQ, GABRA3, GABRD, GABRB1, GABRG2

GO term: GABA receptor activity
Combining with gamma-aminobutyric acid (GABA), and transmitting the signal from one side of the membrane to the other to initiate a change in cell activity. (GABA, 4-aminobutyrate) is an amino acid which acts as a neurotransmitter in some organisms.
Identifier: GO:0016917
Synonyms: 4-aminobutanoate receptor activity; 4-aminobutyrate receptor activity; GABA binding; gamma-aminobutyrate binding; gamma-aminobutyric acid binding; gamma-aminobutyric acid receptor activity
Parent terms: is a transmembrane signaling receptor activity
Child terms with annotated genes: GABA-A receptor activity (17); G protein-coupled GABA receptor activity (3)
